Relations of Homo sapiens IZUMO2 in curated interaction databases, through Pathway Commons

IZUMO2 interacts with LMNA (BioGRID) [PMID 24623722].